GO term: cation channel complex
Species: Macaca mulatta
Database: Gene Ontology annotations
Description: An ion channel complex through which cations pass.
Identifier: GO:0034703
Parent terms: is a monoatomic ion channel complex
Child terms with annotated genes: intracellular cyclic nucleotide activated cation channel complex (6); calcium channel complex (56); potassium channel complex (86); sodium channel complex (29); proton-transporting ATP synthase complex (27); serotonin-activated cation-selective channel complex (5)
Aspect: cellular component
Evidence codes: IBA biological aspect of ancestor; IEA electronic annotation

Genes annotated directly (6):
- TRPC1 (transient receptor potential cation channel subfamily C member 1): part of, IBA; IEA
- TRPC3 (transient receptor potential cation channel subfamily C member 3): part of, IBA
- TRPC4 (transient receptor potential cation channel subfamily C member 4): part of, IBA; IEA
- TRPC5 (transient receptor potential cation channel subfamily C member 5): part of, IBA; IEA
- TRPC6 (transient receptor potential cation channel subfamily C member 6): part of, IBA
- TRPC7 (transient receptor potential cation channel subfamily C member 7): part of, IBA

Genes annotated directly: part of, IEA (4):
- KCNQ2 (potassium voltage-gated channel subfamily Q member 2)
- PKD2L1 (polycystin 2 like 1, transient receptor potential cation channel)
- PKD1 (polycystin 1, transient receptor potential channel interacting)
- PKD2 (polycystin 2, transient receptor potential cation channel)

Further genes annotated to more specific terms (195):
ATP5F1C, CACNA2D3, CCDC51, SCNN1B, CALM3, CTTN, KCNS1, KCNJ5, KCNG1, ATP5PF, MRPS6, CNTNAP2, KCNIP2, KCNV2, MCUB, CATSPERG, HUS1, F6ZYK2, TRPM4, NALF1, KCNE5, KCNH5, NALCN, KCNIP1, CATSPERB,
CACNA1E, A0A5F7ZTZ8, SCN11A, CATSPERE, CATSPER4, CNGA1, KCNQ1, GRIK2, EFCAB9, TRPV6, AKAP6, SCNN1A, CACNA1C, LRRC26, RYR1, SCN4B, F7ALL9, ATP5ME, HCN3, CACNA2D4, STAC3, KCNJ3, CACNG2, KCNC2, CACNA1G,
KCNG4, PTPA, HTR3C, GRIK4, KCNS3, LOC699117, MICU1, KCNA1, KCNA7, SCN1B, ATP5PB, ATP5MJ, SCN4A, CACNB4, CNGA4, KCNH2, KCNQ5, ATP5F1B, SCN2B, VAMP2, KCNA3, LOC706691, HCN1, CNGB3, KCNJ11,
CACNB2, CACNB1, CACNG6, KCND2, SCN2A, KCNC1, SCN10A, KCNH1, LRRC55, CATSPER2, CNGA2, KCNA10, KCNQ4, SESTD1, ATP5MG, CACNA1B, ZNF319, KCNMA1, KCNS2, KCNV1, HTR3E, SCN8A, ATP5F1D, RYR3, SCN1A,
MCU, CACNA1S, KCNJ8, SCN5A, KCNG3, KCNA6, UNC80, MICU3, CATSPER1, CACNA1D, KCNB2, KCNJ6, CACNG1, CACNA1I, DPP10, KCNJ2, CACNA1H, KCNE4, KCNJ9, DONSON, ATP5MC3, A0A5F8AJS7, KCNE3, KCNC3, KCNF1,
CACNG4, F7GMK9, KCNK4, ATP5F1A, RYR2, SMDT1, AKAP9, KCNAB2, ATP5F1E, ABCB8, DPP6, SCN9A, GRIK5, SCN3A, MICU2, KCNA2, SCN3B, CACNA1A, CATSPERZ, CACHD1, HCN2, CATSPER3, HTR3B, CACNB3, SCNN1G,
ATP5PD, CACNA2D1, HTR3A, KCNMB4, TRAPPC1, CACNG7, HCN4, KCNK1, LRRC52, ATP6, KCNC4, KCND1, CNGA3, TRPV5, CACNA1F, ATP5MC1, ATP8, CACNA2D2, LRRC38, SCNN1D, KCNMB1, KCNG2, A0A1D5QXE5, KCND3, ATP5MC2,
LOC707476, KCNMB2, KCNA5, FKBP1B, AMIGO1, A0A5F7ZJD3, ABCC9, KCNAB1, LOC114669762, PDE4D, ABCC8, KCNA4, KCNMB3, KCNIP4, A0A1D5QMD2, GRIK3, KCNQ3, GRIK1, KCNIP3, KCNB1
